Organism: Aspergillus nidulans FGSC A4
Source: Gene Ontology annotations
Aspect: molecular function
Evidence codes: IBA biological aspect of ancestor; IDA direct assay; IEA electronic annotation

Genes annotated directly (1):
- ANIA_03456: enables, IDA PMID:1102536; IBA; IEA

GO term: cystathionine gamma-synthase activity
Catalysis of the reaction: L-cysteine + O-succinyl-L-homoserine = H+ + L,L-cystathionine + succinate.
Identifier: GO:0003962
Synonyms: CTT gamma synthase activity; cystathionine g-synthase activity; cystathionine gamma synthase activity; O-succinyl-L-homoserine (thiol)-lyase activity; O-succinyl-L-homoserine succinate-lyase activity
Parent terms: is a transferase activity, transferring alkyl or aryl (other than methyl) groups
